Organism: Rattus norvegicus
Source: Rat Genome Database disease ontology annotations
Evidence codes: ISO sequence orthology

Genes annotated directly (1):
- Tmem216 (transmembrane protein 216): ISO from OMIM; ISO from ClinVar PMID:25741868

Disease: retinitis pigmentosa 98
A retinitis pigmentosa characterized by onset of night blindness in early childhood, with gradual loss of peripheral vision and later of central vision that has material basis in homozygous or compound heterozygous mutation in the TMEM216 gene on chromosome 11q12.
Identifier: DOID:0061109
Synonyms: RP98
Parent terms: is a autosomal recessive disease; is a retinitis pigmentosa
